# Fibroblasts-like cells, Colon

Organism: Mus musculus
Source: singleCellBase
Tissue: Colon

Markers, PMID 30270042 (3):
- Col1a2 (collagen, type I, alpha 2)
- Col6a2 (collagen, type VI, alpha 2)
- Dpt (dermatopontin)

Papers: Structural Remodeling of the Human Colonic Mesenchyme in Inflammatory Bowel Disease
